GO term: cellular response to interleukin-6
Species: Canis lupus familiaris
Database: Gene Ontology annotations
Description: Any process that results in a change in state or activity of a cell (in terms of movement, secretion, enzyme production, gene expression, etc.) as a result of an interleukin-6 stimulus.
Identifier: GO:0071354
Synonyms: cellular response to IL-6
Parent terms: is a response to interleukin-6; is a cellular response to cytokine stimulus
Child terms with annotated genes: interleukin-6-mediated signaling pathway (11)
Aspect: biological process
Evidence codes: IBA biological aspect of ancestor; IEA electronic annotation

Genes annotated directly (4):
- SBNO2 (strawberry notch homolog 2): involved in, IBA; IEA
- RELA (RELA proto-oncogene, NF-kB subunit): involved in, IEA
- PHB1 (prohibitin 1): involved in, IEA
- ST3GAL6 (ST3 beta-galactoside alpha-2,3-sialyltransferase 6): involved in, IEA

Further genes annotated to more specific terms (11):
CTR9, FER, IL6, IL6R, IL6ST, JAK1, SMAD4, SPI1, ST18, STAT3, YAP1
